Organism: Mus musculus
Source: Gene Ontology annotations
Aspect: cellular component
Evidence codes: IEA electronic annotation; ISO sequence orthology

Genes annotated directly (3):
- Cyb5r3 (cytochrome b5 reductase 3): part of, IEA; ISO
- Cyb5b (cytochrome b5 type B): part of, IEA; ISO
- Mtarc1 (mitochondrial amidoxime reducing component 1): part of, IEA; ISO

GO term: nitric-oxide synthase complex
A protein complex which is capable of nitric-oxide synthase activity.
Identifier: GO:1903958
Parent terms: is a oxidoreductase complex
